HSP90 chaperone cycle for steroid hormone receptors (SHR)
Homo sapiens, miEAA, miRPathDB Reactome mature

microRNAs (31):
hsa-miR-5003-5p, hsa-miR-16-5p, hsa-miR-4524b-5p, hsa-miR-4524a-5p, hsa-miR-92a-3p, hsa-miR-582-5p, hsa-miR-6853-3p, hsa-miR-195-5p, hsa-miR-361-5p, hsa-miR-5590-5p, hsa-miR-15a-5p, hsa-miR-484, hsa-miR-646, hsa-miR-93-5p, hsa-miR-425-3p, hsa-miR-503-5p, hsa-miR-6822-5p, hsa-miR-15b-5p, hsa-miR-6750-5p, hsa-miR-149-5p, hsa-miR-3152-3p, hsa-miR-34c-5p, hsa-miR-6838-5p, hsa-miR-22-3p, hsa-miR-6716-5p,
hsa-miR-497-5p, hsa-miR-424-5p, hsa-miR-378a-3p, hsa-miR-550a-3p, hsa-miR-328-3p, hsa-miR-200c-5p
